Set: MP_DECREASED_CIRCULATING_PROLACTIN_LEVEL
Species: Mus musculus
Database: MSigDB 2026.2.Mm, Mammalian Phenotype Ontology
Description: less than expected blood concentration of the hormone that stimulates milk secretion
Exact source: MP:0005121

Members (21):
- Lhx3 (LIM homeobox protein 3)
- Cort (cortistatin)
- Lats1 (large tumor suppressor)
- Crebrf (CREB3 regulatory factor)
- Lep (leptin)
- Pou1f1 (POU domain, class 1, transcription factor 1)
- Esr1 (estrogen receptor 1 (alpha))
- Ube2q1 (ubiquitin-conjugating enzyme E2Q family member 1)
- Prop1 (paired like homeodomain factor 1)
- Npc1 (NPC intracellular cholesterol transporter 1)
- Trhr (thyrotropin releasing hormone receptor)
- Irs2 (insulin receptor substrate 2)
- Trpc5 (transient receptor potential cation channel, subfamily C, member 5)
- Prl (prolactin)
- Mir205hg (Mir205 host gene)
- Sst (somatostatin)
- Mir205 (microRNA 205)
- Mark2 (MAP/microtubule affinity regulating kinase 2)
- Slc30a10 (solute carrier family 30, member 10)
- Adcyap1 (adenylate cyclase activating polypeptide 1)
- Npepps (aminopeptidase puromycin sensitive)
